Organism: Homo sapiens
Source: Harmonizome dataset DISEASES Experimental Gene-Disease Association Evidence Scores 2025
Set type: disease
Association: gene-disease associations by integrating evidence from experimental studies
Measurement: genetic association by data aggregation from genome-wide association and other genetic association studies

Genes (33):
CYP21A2, C4A, PRRT1, WHR1, TNXB, DXO, ATF6B, FKBPL, C4B, PPT2, HLA-DQA1, HLA-DRB1, TPPP, CEP72, SLC9A3, GRID2, IL34, VAC14, MTSS2, HYDIN, FAT3, NDUFAF6, TP53INP1, HLA-DRB5, XIRP2,
SCN7A, LMX1A, ANKRD30A, APTX, TMEM215, SCG2, MED30, SLC30A8

Gene list: Neuropathy
A nervous system disease that is located in the nervous system. (Experimental Factor Ontology, EFO_0004149)
